Gene list: intra-S DNA damage checkpoint (GO:0031573)
Species: Saccharomyces cerevisiae
Database: YeastEnrichr library GO Biological Process 2018
Set type: genes annotated to a Gene Ontology biological process

Genes (13):
- BRE1 (E3 ubiquitin-protein ligase BRE1)
- DDC1 (Ddc1p)
- DOT1 (histone methyltransferase DOT1)
- ESC2 (Esc2p)
- FAR11 (Far11p)
- MEC3 (Mec3p)
- MMS4 (Mms4p)
- MRC1 (chromatin-modulating protein MRC1)
- MRE11 (MRX complex nuclease subunit)
- MUS81 (Mus81p)
- POL2 (DNA polymerase epsilon catalytic subunit)
- RAD9 (chromatin-binding protein RAD9)
- SGS1 (ATP-dependent DNA helicase SGS1)
